GO term: histone H3K18 acetyltransferase activity
Species: Bos taurus
Database: Gene Ontology annotations
Description: Catalysis of the reaction: acetyl-CoA + histone H3 L-lysine (position 18) = CoA + histone H3 N6-acetyl-L-lysine (position 18).
Identifier: GO:0043993
Synonyms: histone acetylase activity (H3-K18 specific); histone acetyltransferase activity (H3-K18 specific); histone H3-K18 acetyltransferase activity; histone lysine N-acetyltransferase activity (H3-K18 specific)
Parent terms: is a histone H3 acetyltransferase activity
Aspect: molecular function
Evidence codes: IEA electronic annotation

Genes annotated directly (2):
- CREBBP (CREB binding protein): enables, IEA
- EP300 (E1A binding protein p300): enables, IEA
